TLN1 (Homo sapiens): relations recorded in MSigDB transcription factor motif sets

TLN1 has its expression controlled by ELF1; ELF2; ESR1; ESRRA; ETS2; GABPA; GABPB2; GATA1; GATA4; GTF3A; HIF1A; PAX4; PITX2; RUNX1; SP1; SPI1; TFCP2.